Organism: Mus musculus
Source: miEAA, miRTarBase mature

microRNAs (8):
- mmu-miR-1912-3p
- mmu-miR-329-3p
- mmu-miR-362-3p
- mmu-miR-450b-5p
- mmu-miR-466f-3p
- mmu-miR-466i-3p
- mmu-miR-467f
- mmu-miR-669f-3p

microRNA set: Btnl9
